GOBP_CATECHOL_CONTAINING_COMPOUND_METABOLIC_PROCESS
Homo sapiens, MSigDB 2026.2.Hs, GO biological process

catechol-containing compound metabolic process

Exact source: GO:0009712

Members (41):
- ABAT (4-aminobutyrate aminotransferase)
- ALDH2 (aldehyde dehydrogenase 2 family member)
- ATP7A (ATPase copper transporting alpha)
- CHRNB2 (cholinergic receptor nicotinic beta 2 subunit)
- COMT (catechol-O-methyltransferase)
- DAO (D-amino acid oxidase)
- DBH (dopamine beta-hydroxylase)
- DDC (dopa decarboxylase)
- DRD1 (dopamine receptor D1)
- DRD2 (dopamine receptor D2)
- DRD3 (dopamine receptor D3)
- DRD4 (dopamine receptor D4)
- EDNRA (endothelin receptor type A)
- GATA3 (GATA binding protein 3)
- GCH1 (GTP cyclohydrolase 1)
- HPRT1 (hypoxanthine phosphoribosyltransferase 1)
- HTR1A (5-hydroxytryptamine receptor 1A)
- INSM1 (INSM transcriptional repressor 1)
- ITGAM (integrin subunit alpha M)
- ITGB2 (integrin subunit beta 2)
- KL (klotho)
- MAOA (monoamine oxidase A)
- MAOB (monoamine oxidase B)
- NPR1 (natriuretic peptide receptor 1)
- NPY (neuropeptide Y)
- NT5DC2 (5'-nucleotidase domain containing 2)
- PAH (phenylalanine hydroxylase)
- PARK7 (Parkinsonism associated deglycase)
- PNMT (phenylethanolamine N-methyltransferase)
- PRKN (parkin RBR E3 ubiquitin protein ligase)
- RNF180 (ring finger protein 180)
- SLC1A1 (solute carrier family 1 member 1)
- SNCA (synuclein alpha)
- SNCAIP (synuclein alpha interacting protein)
- SULT1A1 (sulfotransferase family 1A member 1)
- SULT1A3 (sulfotransferase family 1A member 3)
- SULT1A4 (sulfotransferase family 1A member 4)
- TACR3 (tachykinin receptor 3)
- TGFB2 (transforming growth factor beta 2)
- TH (tyrosine hydroxylase)
- VPS35 (VPS35 retromer complex component)
